GOBP_NEGATIVE_REGULATION_OF_EPITHELIAL_CELL_PROLIFERATION
Homo sapiens, MSigDB 2026.2.Hs, GO biological process

negative regulation of epithelial cell proliferation

Exact source: GO:0050680

Members (130):
- MIR146A (microRNA 146a)
- ATOH8 (atonal bHLH transcription factor 8)
- IL12A (interleukin 12A)
- MIR494 (microRNA 494)
- PEX2 (peroxisomal biogenesis factor 2)
- ATP5F1A (ATP synthase F1 subunit alpha)
- PTPRK (protein tyrosine phosphatase receptor type K)
- MIR424 (microRNA 424)
- SFRP2 (secreted frizzled related protein 2)
- CXCR3 (C-X-C motif chemokine receptor 3)
- MIR29B1 (microRNA 29b-1)
- FLT1 (fms related receptor tyrosine kinase 1)
- PRL (prolactin)
- MARVELD3 (MARVEL domain containing 3)
- MIR149 (microRNA 149)
- TGFBR3 (transforming growth factor beta receptor 3)
- MIR495 (microRNA 495)
- MIR222 (microRNA 222)
- MIR34A (microRNA 34a)
- MIR329-1 (microRNA 329-1)
- MIR132 (microRNA 132)
- MIR497 (microRNA 497)
- CASK (calcium/calmodulin dependent serine protein kinase)
- CDKN2B (cyclin dependent kinase inhibitor 2B)
- NKX3-1 (NK3 homeobox 1)
- CDKN1C (cyclin dependent kinase inhibitor 1C)
- CDC73 (cell division cycle 73)
- MIR20B (microRNA 20b)
- ENG (endoglin)
- COL4A3 (collagen type IV alpha 3 chain)
- PPARG (peroxisome proliferator activated receptor gamma)
- GDF2 (growth differentiation factor 2)
- MIR30E (microRNA 30e)
- VASH1 (vasohibin 1)
- MIR26A1 (microRNA 26a-1)
- TNMD (tenomodulin)
- SOX9 (SRY-box transcription factor 9)
- PDCD10 (programmed cell death 10)
- MIR129-1 (microRNA 129-1)
- CEACAM1 (CEA cell adhesion molecule 1)
- GATA3 (GATA binding protein 3)
- MIR125B1 (microRNA 125b-1)
- MIR181C (microRNA 181c)
- NR2F2 (nuclear receptor subfamily 2 group F member 2)
- FBXW7 (F-box and WD repeat domain containing 7)
- CAV2 (caveolin 2)
- MIR361 (microRNA 361)
- SYNJ2BP (synaptojanin 2 binding protein)
- APOE (apolipoprotein E)
- MIR2355 (microRNA 2355)
- STAT1 (signal transducer and activator of transcription 1)
- MIR24-1 (microRNA 24-1)
- TNF (tumor necrosis factor)
- MIR193A (microRNA 193a)
- JUND (JunD proto-oncogene, AP-1 transcription factor subunit)
- MMRN2 (multimerin 2)
- MTSS1 (MTSS I-BAR domain containing 1)
- GDF5 (growth differentiation factor 5)
- DAB2IP (DAB2 interacting protein)
- MAGED1 (MAGE family member D1)
- DLL4 (delta like canonical Notch ligand 4)
- ATP5IF1 (ATP synthase inhibitory factor subunit 1)
- EPPK1 (epiplakin 1)
- MIR487B (microRNA 487b)
- APOH (apolipoprotein H)
- DUSP10 (dual specificity phosphatase 10)
- GHRL (ghrelin and obestatin prepropeptide)
- CNMD (chondromodulin)
- SPARC (secreted protein acidic and cysteine rich)
- NUPR1 (nuclear protein 1, transcriptional regulator)
- MIR16-1 (microRNA 16-1)
- CAV1 (caveolin 1)
- MIR133B (microRNA 133b)
- RGCC (regulator of cell cycle)
- MIR98 (microRNA 98)
- MIR21 (microRNA 21)
- CDK6 (cyclin dependent kinase 6)
- MIR30B (microRNA 30b)
- KRT4 (keratin 4)
- IL26 (interleukin 26)
- TINF2 (TERF1 interacting nuclear factor 2)
- AQP11 (aquaporin 11)
- MIR15A (microRNA 15a)
- THBS1 (thrombospondin 1)
- KLF9 (KLF transcription factor 9)
- MIR483 (microRNA 483)
- BRCA2 (BRCA2 DNA repair associated)
- MIR410 (microRNA 410)
- RUNX3 (RUNX family transcription factor 3)
- FGFR2 (fibroblast growth factor receptor 2)
- DAB2 (DAB adaptor protein 2)
- ALOX5 (arachidonate 5-lipoxygenase)
- MEF2C (myocyte enhancer factor 2C)
- MIR492 (microRNA 492)
- RAP1GAP (RAP1 GTPase activating protein)
- MIR15B (microRNA 15b)
- IL12B (interleukin 12B)
- NFIB (nuclear factor I B)
- SCG2 (secretogranin II)
- MIR342 (microRNA 342)
- SNAI2 (snail family transcriptional repressor 2)
- MIR22 (microRNA 22)
- NLRC3 (NLR family CARD domain containing 3)
- TGFB1 (transforming growth factor beta 1)
- MIR29C (microRNA 29c)
- ROBO1 (roundabout guidance receptor 1)
- MIR503 (microRNA 503)
- CCL2 (C-C motif chemokine ligand 2)
- SFRP1 (secreted frizzled related protein 1)
- MIR126 (microRNA 126)
- KRIT1 (KRIT1 ankyrin repeat containing)
- SULF1 (sulfatase 1)
- MCC (MCC regulator of Wnt signaling pathway)
- GATA6 (GATA binding protein 6)
- TGFB2 (transforming growth factor beta 2)
- HPN (hepsin)
- AIMP1 (aminoacyl tRNA synthetase complex interacting multifunctional protein 1)
- NGFR (nerve growth factor receptor)
- ISL1 (ISL LIM homeobox 1)
- MIR152 (microRNA 152)
- DSC1 (desmocollin 1)
- ACVRL1 (activin A receptor like type 1)
- TMIGD1 (transmembrane and immunoglobulin domain containing 1)
- B2M (beta-2-microglobulin)
- MED1 (mediator complex subunit 1)
- VDR (vitamin D receptor)
- NF1 (neurofibromin 1)
- MIR205 (microRNA 205)
- PTPRM (protein tyrosine phosphatase receptor type M)
- EREG (epiregulin)
